slit diaphragm assembly
Macaca mulatta, Gene Ontology annotations

The aggregation, arrangement and bonding together of a set of components to form a slit diaphragm, specialized cell-cell junction found between the interdigitating foot processes of the glomerular epithelium (the podocytes) in the vertebrate kidney, which is adapted for facilitating glomerular filtration.

Identifier: GO:0036060
Parent terms: is a filtration diaphragm assembly
Aspect: biological process
Evidence codes: IEA electronic annotation

Genes annotated directly (2):
- PTPRO (protein tyrosine phosphatase receptor type O): involved in, IEA
- NPHS1 (NPHS1 adhesion molecule, nephrin): involved in, IEA
